Calpain-3-related limb-girdle muscular dystrophy D4
Homo sapiens, Orphanet rare diseases and associated genes

A rare autosomal dominant limb-girdle muscular dystrophy characterized by adult onset of proximal muscle weakness, pain, and wasting predominantly affecting the proximal leg, lumbar paraspinal, and medial gastrocnemius muscles. Upper limb involvement may also be observed in some cases. Serum creatine kinase is often, but not always, elevated, and muscle biopsy shows non-specific myopathic changes. The severity of the disease is variable, although most patients remain ambulatory.

Identifier: ORPHA:565909
Parent terms: is a Autosomal dominant limb-girdle muscular dystrophy; is a Qualitative or quantitative defects of calpain

Associated genes (1):
- CAPN3 (calpain 3): disease-causing germline mutation(s), PMID:28881388
